Organism: Drosophila melanogaster
Source: Gene Ontology annotations
Aspect: biological process
Evidence codes: ISS sequence or structural similarity

Genes annotated directly (2):
- CG5254 (uncharacterized protein): involved in, ISS
- CG9582 (uncharacterized protein): involved in, ISS

GO term: mitochondrial alpha-ketoglutarate transmembrane transport
The process in which alpha-ketoglutarate is transported across a mitochondrial membrane, into or out of the mitochondrion.
Identifier: GO:1990550
Synonyms: mitochondrial 2-oxoglutarate transmembrane transport
Parent terms: is a alpha-ketoglutarate transport; is a carboxylic acid transmembrane transport
